p-Toluidine
Homo sapiens, DSigDB

Evidence: PubChem bioassay activity

Targets (1):
- AHR (aryl hydrocarbon receptor): Potency 61.1306 uM
